Organism: Homo sapiens
Source: Harmonizome dataset Pathway Commons Protein-Protein Interactions
Set type: interacting protein
Association: protein-protein associations from low-throughput or high-throughput protein-protein interaction data
Measurement: association by data aggregation

Genes (1396):
BCAP29, ZW10, MACROD1, P4HA2, LAMP1, HNRNPAB, SLC30A9, GNB1L, NUDC, XRCC5, LMNB1, PSMC6, TOP1, TK1, MARS1, AARS1, SCFD2, RPL12, NUP205, EEF1D, SRSF6, CORO1B, NAPG, SNF8, STAMBPL1,
DDOST, ECSIT, LARP1, PSMD12, HBG2, DOCK1, LDHA, SEC31A, UCHL3, SCFD1, UBR4, COASY, MCMBP, GNB1, UNC45A, PSMA6, S100A12, DNAJA3, SNRNP70, IMMT, DLD, S100A6, EIF2B1, NUP93, ALDH1B1,
CIRBP, ESD, ERGIC3, CDK4, DDX3X, PLEKHF2, LRRC59, UBE2I, ATP6V1C2, FNBP1L, MCM2, PPP1R9B, DNMT1, HSP90B1, TRIM43, CDC37L1, EEF1E1, PHB1, PDIA3, WASF2, ATP5PO, PLEKHA5, HOOK1, KCTD3, ATG4B,
EXOC8, RFC4, PHB2, SMC2, STOM, TUBB, ABCF1, EPS8, RPL18, ZWINT, ERBB2, PAFAH1B3, DIDO1, HNRNPA3, DHX15, BAG6, UXT, GALE, CCT2, PFN1, UBC, ARHGEF10L, ITGA5, TFE3, PPP2CA,
NEDD8, IPO7, IQGAP2, ANXA6, RPL17, PDCD4, SLC25A5, PDCL, HSPG2, H1-4, SUB1, EPRS1, SIAH2, ARHGAP8, STX16, CDK9, EPS8L3, SWAP70, ASAH1, ATP6V1B2, PSMB2, PRKCD, SEPTIN10, SYNCRIP, HNRNPK,
EIF3C, SEPTIN7, RPL27A, MAP2K4, HSD17B10, HSPB1, USP13, RPL13A, PELP1, TAB2, CPSF6, BUB3, RPS7, MOB4, RPS24, PDS5A, EEF1A1, PPIL1, CHMP1B, VPS26A, RPS6, IQGAP1, DHX30, IMPDH2, EIF2B5,
CHP1, PSMA2, UCK2, U2AF1, HNRNPM, ENO1, RGS11, TMED10, ITGAV, CAPNS1, SLIRP, VIM, HIP1R, HNRNPA1, STIP1, CCDC117, SNX2, GBF1, RPL19, EDC4, POLA1, FLNA, CAD, HNRNPH3, MAP4K4,
FLOT1, TAGLN2, AGO1, KLC2, S100B, CSNK1A1, STXBP2, SNX14, PI4KA, SEC23A, BLOC1S5, CFLAR, BAG5, SEPTIN9, NDUFS3, TTLL12, CKB, RPL13, RAE1, HECTD1, PRPF8, STAT1, KPNA2, RPS15, TPX2,
KIF20B, ACTN4, KRT31, CSNK2B, NOD1, KRT8, SDF4, GYS1, KRT5, RPS26, CTSD, PPIA, URI1, YWHAG, PUM1, GAR1, DPCD, RACK1, CALR, GNAS, ARF6, POLD1, ATM, SDCBP, CAPN1,
MAP2K3, HERC2, TPR, KIF4A, SNAP23, STX17, RPS15A, DNM2, LRP10, COMMD3, CD8A, PPP6R2, GNA13, PRDX2, USP49, ANKRD28, TFAM, CCDC50, VDAC2, CADPS2, RALB, NSF, RPL11, PTPN23, PLEKHH1,
EHD4, KLC1, ADAMTSL4, SNRNP200, URGCP, YWHAQ, STEAP3, TYMS, STUB1, SLC25A1, UBE2M, IGF2BP3, ILF2, MAPRE1, SEC23B, IARS1, TRAF6, CTTNBP2, PPP1CA, JAK1, HNRNPU, NECAP2, RUVBL1, XPO4, FLII,
COPB1, ARAF, PDCD6IP, RAB35, RAG1, UBE2NL, EIF2D, YTHDF2, AKR1C1, RHEB, SPTBN1, UPF1, SEC22B, LIN7C, PRKAG1, SDHA, CDC5L, HBG1, RPL23, CNOT1, RACGAP1, MYL6, TUBA1A, PPP6C, CHMP1A,
ST13, LSM7, ANXA5, LASP1, CPNE3, RAB33B, VPS37B, MRPL13, CAPZB, HNRNPA2B1, VPS36, KIF2C, PSMD3, GNAZ, CDIPT, ITGA4, AIMP2, HSPA9, NRBP1, CCT4, H1-5, TTC4, RPS11, USP19, HMGB2,
FLNB, EPN1, PCNA, ARL6IP1, SF1, VPS33A, TET3, CASK, BEX3, PSMB5, RRAS2, PAFAH1B2, PRKAR1A, RPLP2, VPS35, MYL12B, SF3B1, HNRNPDL, HNF4A, SMAP2, RBMX, FLOT2, NARS1, VIPAS39, ARF1,
FN1, RAB5B, NISCH, PIN1, ESYT1, HIP1, FKBP8, PLEKHA7, RPL30, SCAMP3, RABL6, RHOT2, PA2G4, CLTC, KIF1A, BCAP31, CNOT8, PCBP2, RABL3, RHOT1, VAMP8, CLIC5, GTF2B, HNRNPF, FUBP1,
GSTP1, HNRNPH1, TARDBP, RTRAF, IKBKE, GNAI2, RPL4, EEF2, NME2, SET, GOSR2, PITPNA, EIF3L, MSN, RINT1, PTPN1, HNRNPD, GNA11, MAP4, PSMB3, TNIK, ANXA7, CUL1, TRIM17, ERLIN2,
EHD1, EXOC2, CCT5, DCTN2, POLE, RARS1, DNM3, EIF3E, FUS, PKLR, MRPS6, TUFM, STRAP, SSBP1, AP2M1, MACF1, USP11, NONO, PKM, EPB41, KHSRP, DGKK, TOM1, TP53BP2, PLS1,
CLNS1A, STARD5, MAX, MYBBP1A, SNAP29, MDH2, SNX4, SNX13, GANAB, PIH1D1, PIK3R3, XPOT, YARS1, EBNA1BP2, S100A7, RASL11A, ERLIN1, IKBKG, LANCL2, VPS16, S100A1, DNAJB6, AIDA, EIF4A3, ATP6V1C1,
LMO7, RAPGEF4, PYCR2, IPO5, COG3, TCERG1, SGK3, KRT18, RCC2, KLC4, FRMD5, NUCLEOLIN, IQGAP3, STON2, KIF5B, DBN1, KDM4A, OTUD5, SAV1, MRPL43, E2F1, ACOT11, EIF4A1, VCL, TUBB6,
PYGL, RAB5A, RTCB, GPRC5A, CDK1, PHGDH, ITGB1, SNRPD2, PSMD13, GP1BB, DNAJA2, RPS28, TBC1D15, HADHA, RAVER1, PPIH, SRSF3, ARL8A, TKT, STX12, AHNAK, ARHGEF1, TUBA1C, ATG7, SCAMP2,
DCTN3, SNPH, EPHA2, PCMT1, PIWIL4, S100P, CCT3, ANXA11, H2AC1, LYPLA2, HNRNPL, SYNJ2BP, TAP1, LONP1, PDCD5, PSMD2, SAR1B, IRS4, AP2A1, ACTC1, TLN2, RPL22, MARK2, SMC1A, CAND1,
BAZ1B, RPL31, ZFPL1, BICD2, HBA2, ATP6V1D, LSM12, PLEK2, TAB1, CHD4, TNFAIP8, TRIM28, SMARCA5, PAICS, NIBAN2, PKN2, PDRG1, CTNND1, EIF2S1, SMC4, MAPK7, QARS, TRAPPC4, MAGED2, MRTO4,
PPT1, DOCK6, EIF5, TALDO1, SRP14, ARF4, ZFYVE1, EIF4G2, UHRF1, H2BC13, RPS4X, ARL1, SRM, H1-2, AKAP8L, CLIC2, NRF1, BAG2, RPL6, RPL29, ECPAS, PSME3, ACP1, ANXA2, RTN3,
STAT3, PDIA6, TCAF1, CHMP5, PDHB, ANKRD52, EIF5B, OGDH, FTSJ1, NDUFS1, BLVRB, PSMA1, RPL10A, AP1M2, PHF5A, SEPTIN8, RANBP17, SRI, ZNHIT2, UBE2N, XPO1, CAPRIN1, GAPDH, NAT10, TOP2A,
HDAC6, EGLN1, RBBP4, ATP6V1G1, NRCAM, SMAD4, CCAR1, ACLY, STX18, CBL, TEC, AGFG1, SNX12, AP2A2, CHD3, CYLD, KANK2, RPS20, PDCD6, GLYR1, VAC14, RAB2A, ADAM10, MAGED1, NHP2,
WDR6, DUT, VTI1A, FUBP3, DUSP3, CBR1, USP18, GCC2, SLC25A33, ILK, PDAP1, MAPK13, CCND1, ASPSCR1, SDHB, FARSB, PFKP, HEATR1, RABAC1, CSNK1A1L, BYSL, CHCHD3, EIF1B, PRDX1, ANKRD44,
ACACA, MAPK1, CPNE1, EIF3D, NACA, RAP1GDS1, SCP2, NUP155, ARF5, UNC93B1, PPP1CB, SNRPF, ELAVL1, ATAD3A, DET1, STRIP1, FASN, RAB1A, ARHGAP35, EIF4H, SF3A3, PFDN6, SYNE2, RCN2, FOS,
CSE1L, MRPS34, VPS25, TBL1XR1, MBNL1, SKP2, PNPLA2, BET1, HBZ, PSMA7, PGK1, XPO7, ZYX, BCCIP, PRPF3, COPZ1, PTK2, USP9X, PPP6R1, NOP58, FBXO24, ARAP1, RCN1, RPAP3, H2AZ2,
SART3, MIF, DHX16, WRNIP1, G6PD, AKT1S1, ANKMY2, SRP9, PRAF2, XPO5, PRR14L, PDCD10, RAP2B, TIAL1, PLEKHG3, NUP210, USP8, DNAJC7, RAC3, AP3D1, PRDX3, SEPTIN14, NUDT21, SNX5, MAPK14,
OSBP, KRT16, EIF2B2, PRKAR2A, PUF60, HLA-C, DDX21, ACOT13, RFC5, PTBP1, PPP2R1B, ERGIC1, HSPA5, TIA1, S100A8, NLRP12, RIMS1, STRIP2, EEF1B2, RPL3, GH1, AFDN, FGFR1OP2, YWHAZ, ATG5,
PSEN1, SPECC1L, PRRC2C, AK2, TP53, H3-4, RPL38, AP2S1, ANKRD17, CLIC1, TUBB4B, UBE2L3, MTOR, GNAI1, SNX3, NASP, AURKB, RPS6KA5, HSPA1B, RCC1, SH3GLB2, LRBA, ADRM1, ITPRIP, SNX1,
GALK1, EIF3A, UTP18, ATP6V1H, EXOC7, PYCR1, FBXW2, LGMN, PNP, LRPPRC, USP15, COPA, DDX6, KIFBP, RAD54L2, RUVBL2, TJP1, DDX1, SEC24C, CNOT6, U2AF2, WASL, ARCN1, DNAAF10, USP39,
TCP1, RPS23, PDLIM5, NR3C1, VPS51, GOLIM4, RALY, RPL24, APOE, CLTA, SCAP, EFTUD2, RPL21, GOLPH3, TLN1, ACTBL2, HSPD1, VCP, EIF3I, GPX4, IST1, NAP1L4, RPL36, PRPF4, CAB39,
RAB21, MOS, FEN1, VPS28, STXBP3, RAB43, HSPA8, NDUFA2, VAMP7, RPS13, SUPT5H, GLMN, YWHAE, IPO11, TXN, PRKD1, PPP1R7, MOSPD2, STMN1, SKP1, ALDOA, NTPCR, CDC37, DYNC1I2, LRRC40,
PCBP1, PSMA4, PRKCB, HSP90AA1, RSL1D1, EMD, CHMP4B, NUDCD3, SEC61A1, LCP1, EIF3K, RAB5C, BZW2, CARM1, STOML2, IPCEF1, KIF2A, PDHA1, POLR2E, RPS3A, DRG1, EIF4G1, WDR36, DDX39B, COPG1,
PRMT5, VPS33B, RPL15, HNRNPH2, AIP, SCRIB, KRT1, CLPB, CDK5, SMCHD1, RPS18, CNPY3, SIM2, RPL18A, ATP5F1B, TBL1X, RPL7, VTA1, AP2B1, AHCY, TXLNG, GNAI3, ANP32B, MYC, CDC42BPB,
AP1G1, PICALM, CANX, CEP97, PMVK, STRN, CBX3, THOC2, TTC9C, FAF2, MPP1, DNMBP, GSK3B, ARL2, ABR, TPD52, TGM2, MCC, TAF15, KLHL38, TMOD4, PTP4A1, KRT9, SIGMAR1, MYL4,
FDFT1, LDHB, HP1BP3, RANBP1, STX3, PES1, DAZAP1, IPO4, NCAPG, STAT5B, GRB2, CKAP5, RAC1, ABCE1, COPE, ATP6V0D1, NUP50, DDX5, RPLP0, AGK, NAA15, CPSF7, MYO7B, RAB23, FRMPD3,
ANXA4, STX5, RBM4, GRIPAP1, MCM5, SRSF1, KARS1, EPS15, PLS3, GFM1, AKR7A2, IGF2R, KIFC1, SNRPD1, RPA1, NUP188, XRCC6, ATP6V1A, PGAM1, ACTR2, TRAP1, RMND1, NAPA, PSMG1, CNBP,
PLA2G4B, DDB1, ANKRD11, OLA1, NUP214, PLA2G4A, RPS14, VAMP3, SACM1L, ERCC2, SEPTIN2, STRN4, FKBP5, TDRD9, APOBEC3C, GSTO1, NCBP1, PRPF19, DOCK5, SUGT1, MEMO1, KLHL1, KPNB1, PRKAB1, MAPK8IP3,
CTSH, MATR3, RPS16, GART, CPT1A, CHMP2A, ANXA3, MYH10, NSUN2, IGF2BP1, PPM1A, SFPQ, METTL1, RPS5, TAP2, NAA38, HSPBP1, USH1C, RPS10, IGHG1, RAB7A, YBX1, PDCD2, DDX17, FERMT3,
CCT8, RPL5, ACSM3, RPS25, TM9SF1, RPL26, PFDN5, NDUFV2, CDK11A, FAM234B, ILF3, RPS8, CELF2, GTPBP4, RPS9, CCT7, ANXA9, INPPL1, SLMAP, MCM3, PITPNB, PPID, PFKL, STAG1, PLIN3,
MRPL19, UBL4A, ASNS, HSPE1, P4HA1, G3BP1, NPM1, MTREX, EIF2AK4, ACTR3, ETF1, KRT2, PIK3C2B, RPS17, CENPV, TARS1, ACO2, IDI1, CSNK2A1, RNH1, ARPC4, SCAMP1, COG4, PABPC4, SERBP1,
PRDX6, FSCN1, LRCH4, SNRPA, RPL8, MACROH2A1, SNU13, CHUK, RALA, RPS21, CALU, HMGB1, DYNC1H1, LSM3, MPG, PIK3R2, RAF1, STAM, VCAM1, FBH1, GOLGA7, MAPK3, GDI2, BROX, WASHC2A,
GSTK1, PARP1, RAC2, MVP, BLOC1S6, SFT2D3, STARD10, GPRASP2, WSB2, SCARB2, RAB8A, RBM14, EPB41L2, ULK3, CFL1, HGS, APRT, GOPC, COMT, RAB19, SEL1L, DST, ELMO3, MSI2, ATXN2L,
NSMCE3, DDX18, LMNA, HNRNPC, RPS27, LGALS1, GOSR1, SEPTIN11, NRAS, VAPA, SSRP1, PLEC, KIDINS220, HTT, TFDP3, PRMT1, BMP2K, FAU, CCT6A, DECR1, PPP5C, VPS29, GAA, TFIP11, HCFC1,
CAPZA1, RPS19, DAB2, RPS2, TRAPPC3, BOLA2, CTNNB1, STK4, EXOC6, NQO1, VAV2, EIF2S3, PINX1, COPB2, PSMA5, TFRC, TRRAP, RIF1, NDUFA5, RBX1, ALDH18A1, SAR1A, SLC2A1, PCM1, KRT6A,
PPP4R3A, TOMM34, LARS1, NPLOC4, PPP2R1A, CD2AP, FGD4, CTPS2, VDAC1, SEC61B, ILKAP, PGAM5, EIF3F, MYH9, FBL, DIMT1, C1QBP, RAB14, ZWILCH, KCTD10, TUBB4A, MCM6, PDS5B, CHORDC1, VASP,
DYNC1LI2, DDX47, TP53BP1, PFDN2, SNRPD3, SSB, EXOC3, TTC1, DARS1, GIGYF2, PIK3R1, QKI, PPA1, LYPLA1, RAB13, DNAJA1, SNRPA1, POLR1C, UBAP2L, RAP1A, TBC1D4, POLR2C, SACK1H, FKBP4, RPS3,
TMPO, ATP6V1E1, VAPB, PSMG2, PRPS1, EXOC4, MCM4, TPM3, PSMC5, KRT19, UBA1, RAB17, EXOC5, PTPN11, VPS4B, PIWIL1, YWHAB, OSBPL10, CYCS, RANGAP1, DHX9, GMPS, SIPA1, EPS15L1, CALD1,
CISD2, PSMB6, PSMB1, ACAT1, DDX42, RPSA, SLC3A2, EIF4E, HK2, RHOA, RAB3GAP1, GNA15, ARF3, TXLNA, RPL28, MRPS28, ITSN2, CSNK2A2, ZRANB1, CDC42, SIAH1, SNRPB, CLTB, SMARCD2, SRSF9,
DIAPH1, RAB10, HNRNPR, RBM12, STK3, ITCH, TAF1, ATP5ME, RNF41, USE1, RPL14, CORO1C, FLNC, DNAJB1, BAZ1A, RAB9A, PSMD11, RADX, HLA-B, RAN, ATP5F1A, TNPO1, ATP5F1C, ALYREF, RSF1,
SF3B3, STRN3, PLEKHA2, PSMD9, MARCKS, PLK1, CAP1, RAP1B, MAPKAPK3, PRPS2, RPL35, AGO2, RPN1, MRPS23, TRIM24, UBL5, GLUD1, CTSB, RPA2, LONRF2, BIN1, HBE1, SNRPE, RFC2, MTHFD1,
REC8, H2BC12L, EMG1, HSP90AB1, H2BC11, VPS4A, GLRX3, RAB11B, ARPC3, MAPK8, HUWE1, UFD1, RAB6A, FAM27E3, MYOF, IGF2BP2, LGR5, CRAT, RPL23A, EIF2B4, PTGES3, VPS18, RPL7A, TJP2, SMAD2,
SND1, YES1, DIABLO, SYK, TFG, ANKHD1, SMC3, EIF3B, RAB18, ATP6V0C, CTTNBP2NL, MYO18A, PSMA3, ACAP2, VARS1, PRKDC, ESYT2, AHSA1, MAD2L1, HNRNPA0, RBM3, EPS8L2, HMGA1, RPL10, KEAP1,
STX4, SHB, EIF6, H4C6, TEDC1, YWHAH, ANXA1, CNN2, MCM7, NDUFA9, MDN1, MYLK2, RABEP1, SARS1, KRT10, HDAC1, PABPC1, RSU1, EIF2B3, EXOC1, DGKQ

Gene list: CACYBP
calcyclin binding protein. The protein encoded by this gene is a calcyclin binding protein. It may be involved in calcium-dependent ubiquitination and subsequent proteosomal degradation of target proteins. It probably serves as a molecular bridge in ubiquitin E3 complexes and participates in the ubiquitin-mediated degradation of beta-catenin. Two alternatively spliced transcript variants encoding different isoforms have been found for this gene. [provided by RefSeq, Jul 2008] (NCBI Entrez Gene Database, 27101)
Link: http://www.ncbi.nlm.nih.gov/gene/27101
